GO term: intrinsic apoptotic signaling pathway
Species: Drosophila melanogaster
Database: Gene Ontology annotations
Description: The series of molecular signals in which an intracellular signal is conveyed to trigger the apoptotic death of a cell. The pathway starts with reception of an intracellular signal (e.g. DNA damage, endoplasmic reticulum stress, oxidative stress etc.), and ends when the execution phase of apoptosis is triggered. The intrinsic apoptotic signaling pathway is crucially regulated by permeabilization of the mitochondrial outer membrane (MOMP).
Identifier: GO:0097193
Synonyms: intrinsic apoptotic pathway; intrinsic apoptotic signalling pathway; mitochondrial-mediated apoptotic pathway
Parent terms: is a intracellular signal transduction; is a apoptotic signaling pathway
Child terms with annotated genes: intrinsic apoptotic signaling pathway in response to DNA damage (10); intrinsic apoptotic signaling pathway in response to endoplasmic reticulum stress (4); intrinsic apoptotic signaling pathway by p53 class mediator (5)
Aspect: biological process
Evidence codes: IEA electronic annotation; IMP mutant phenotype

Genes annotated directly (2):
- Coa8 (Cytochrome c oxidase assembly factor 8): involved in, IEA
- XNP (XNP): involved in, IMP PMID:17531976

Further genes annotated to more specific terms (15):
ASPP Cdk5 Cdk5alpha Debcl Dp hid hpo lok Mekk1 nbs ninaA p53 Rbf rpr wts
